Organism: Mus musculus
Source: Gene Ontology annotations
Aspect: biological process
Evidence codes: IDA direct assay; IEA electronic annotation; IMP mutant phenotype; ISO sequence orthology; ISS sequence or structural similarity

Genes annotated directly (9):
- Gtpbp4 (GTP binding protein 4): involved in, ISS; IEA; ISO
- Pds5a (PDS5 cohesin associated factor A): involved in, ISS; ISO
- Atr (ataxia telangiectasia and Rad3 related): involved in, ISO
- Mapk15 (mitogen-activated protein kinase 15): involved in, ISO
- Hcrt (hypocretin): involved in, ISO; IEA
- Wapl (WAPL cohesin release factor): involved in, ISS; IEA; ISO
- Inppl1 (inositol polyphosphate phosphatase-like 1): involved in, ISO
- Gmnn (geminin): involved in, IDA PMID:12192004; IEA; ISO
- Trp53 (transformation related protein 53): acts upstream of or within, IDA PMID:11884608; IMP PMID:11884608

Genes annotated directly: involved in, IEA; ISO (4):
Enpp7 Rad17 Terf1 Tspyl2

Further genes annotated to more specific terms (7):
Atg7, Cdt1, Dynll1, Fbxo5, Lig3, Timeless, Tipin

GO term: negative regulation of DNA replication
Any process that stops, prevents, or reduces the frequency, rate or extent of DNA replication.
Identifier: GO:0008156
Synonyms: down regulation of DNA replication; down-regulation of DNA replication; downregulation of DNA replication
Parent terms: is a regulation of DNA replication; is a negative regulation of DNA metabolic process
Regulates: negatively regulates DNA replication
Child terms with annotated genes: negative regulation of DNA-templated DNA replication (8)
